Disease: Hyperuricemic nephropathy
Species: Homo sapiens
Database: DisGeNET, all sources
UMLS: C0235419
Class: Disease or Syndrome

Score below 0.1, mostly text-mined (15):
- UMOD (uromodulin)
- MAPK3 (mitogen-activated protein kinase 3)
- HNF1B (HNF1 homeobox B)
- ALB (albumin)
- STS (steroid sulfatase)
- CASP1 (caspase 1)
- FN1 (fibronectin 1)
- HPRT1 (hypoxanthine phosphoribosyltransferase 1)
- SMAD3 (SMAD family member 3)
- SMN1 (survival of motor neuron 1, telomeric)
- SMN2 (survival of motor neuron 2, centromeric)
- SRF (serum response factor)
- STAT3 (signal transducer and activator of transcription 3)
- PYCARD (PYD and CARD domain containing)
- NLRP3 (NLR family pyrin domain containing 3)
